Structure: outflow tract cardiac muscle
Species: Mus musculus
Database: Alliance of Genome Resources curated wild-type expression
Identifier: EMAPA:35623
Parent terms: part of outflow tract; part of cardiac muscle tissue
Aspect: anatomical structure

Genes expressed here (34):
- Pdlim7 (PDZ and LIM domain 7): (TS19, immunohistochemistry) PMID:24278323
- Ltbp1 (latent transforming growth factor beta binding protein 1): (TS19, immunohistochemistry) PMID:9931372; (TS17, knock-in reporter) PMID:21181942
- Cracd (capping protein inhibiting regulator of actin): (TS17, RNA in situ) PMID:31234534
- Wnt11 (WNT family member 11): (TS22, RNA in situ) PMID:21041481
- Crabp2 (cellular retinoic acid binding protein II): (TS20, immunohistochemistry) PMID:21409183; (TS21, immunohistochemistry) PMID:21409183; 1 more
- Crip2 (cysteine rich protein 2): (TS17, immunohistochemistry) PMID:21601656
- Crabp1 (cellular retinoic acid binding protein I): (TS18, immunohistochemistry) PMID:21409183; (TS21, immunohistochemistry) PMID:21409183; 1 more
- Armh4 (armadillo-like helical domain containing 4): (TS20, RNA in situ) PMID:31655130; (TS21, RNA in situ) PMID:31655130; 1 more
- Isl1 (ISL1 transcription factor, LIM/homeodomain): (TS18, immunohistochemistry) PMID:17947796; (TS19, knock-in reporter) PMID:23906961; 1 more
- Acta2 (actin alpha 2, smooth muscle, aorta): (TS20, immunohistochemistry) PMID:39253784; (TS25, immunohistochemistry) PMID:21749862; 1 more
- Tnni3 (troponin I, cardiac 3): (TS19, RNA in situ) PMID:20225205; (TS17, RNA in situ) PMID:20225205
- Kcne1 (potassium voltage-gated channel, Isk-related subfamily, member 1): (TS20, RNA in situ) PMID:11557234
- Myl7 (myosin, light polypeptide 7, regulatory): (TS20, RNA in situ) PMID:9892427; (TS17, immunohistochemistry) PMID:22826212; 1 more
- Gja1 (gap junction protein, alpha 1): (TS17, immunohistochemistry) PMID:22683331
- Myl2 (myosin, light polypeptide 2, regulatory, cardiac, slow): (TS20, RNA in situ) PMID:9892427
- Coro1b (coronin, actin binding protein 1B): (TS17, immunohistochemistry) PMID:23562652
- Actn2 (actinin alpha 2): (TS17, immunohistochemistry) PMID:22683331
- Nog (noggin): (TS20, knock-in reporter) PMID:17218603; (TS19, knock-in reporter) PMID:17218603
- Gjc1 (gap junction protein, gamma 1): (TS24, RNA in situ) PMID:10381888; (TS22, RNA in situ) PMID:10381888
- Tbx1 (T-box 1): (TS20, knock-in reporter) PMID:11971873; (TS19, knock-in reporter) PMID:11971873
- Tnnt2 (troponin T2, cardiac): (TS17, immunohistochemistry) PMID:35237793; (TS20, immunohistochemistry) PMID:35237793; 1 more
- Rock2 (Rho-associated coiled-coil containing protein kinase 2): (TS17, RNA in situ) PMID:12508221
- Pbx1 (pre B cell leukemia homeobox 1): (TS18, immunohistochemistry) PMID:18849531
- Pdgfa (platelet derived growth factor, alpha): (TS22, knock-in reporter) PMID:25166724
- Shroom3 (shroom family member 3): (TS17, knock-in reporter) PMID:32511952
- Gsn (gelsolin): (TS17, RNA in situ) PMID:16894625
- Bmp4 (bone morphogenetic protein 4): (TS21, RNA in situ) PMID:11512673; (TS19, RNA in situ) PMID:11512673
- Dmpk (dystrophia myotonica-protein kinase): (TS22, RNA in situ) PMID:15598648
- Fzd2 (frizzled class receptor 2): (TS20, RNA in situ) PMID:19961844
- Lox (lysyl oxidase): (TS19, RNA in situ) PMID:12524683
- Nkx2-5 (NK2 homeobox 5): (TS17, immunohistochemistry) PMID:27794491; (TS17, immunohistochemistry) PMID:22826212
- Adamts5 (ADAM metallopeptidase with thrombospondin type 1 motif 5): (TS20, immunohistochemistry) PMID:21749862
- Msx2 (msh homeobox 2): (TS17, RNA in situ) PMID:20225205; (TS19, RNA in situ) PMID:20225205
- Ckb (creatine kinase, brain): (TS17, RNA in situ) PMID:16894625
